Gene set: polytene chromosome puffing (GO:0035079)
Species: Drosophila melanogaster
Database: FlyEnrichr library GO Biological Process 2018
Set type: genes annotated to a Gene Ontology biological process

Genes (10):
- Hsp70Aa (Heat shock protein 70 Aa)
- Hsp70Ab (Heat shock protein 70 Ab)
- Hsp70Ba (Heat shock protein 70 Ba)
- Hsp70Bb (Heat shock protein 70 Bb)
- Hsp70Bbb (Heat shock protein 70 Bbb)
- Hsp70Bc (Heat shock protein 70 Bc)
- Nup50 (Nucleoporin 50kD)
- Nup98-96 (Nucleoporin 98-96kD)
- Parp1 (Poly-(ADP-ribose) polymerase 1)
- Sec13 (Secretory 13)
